microRNA set: cellular response to staurosporine (GO:0072734)
Species: Mus musculus
Database: miEAA, GO Annotations indirect mature

microRNAs (4):
mmu-miR-181b-5p mmu-miR-23a-5p mmu-miR-503-5p mmu-miR-706
